Structure: lung (part 6 of 12)
Species: Mus musculus
Database: Alliance of Genome Resources curated wild-type expression
Identifier: EMAPA:16728
Parent terms: is a organ; part of respiratory system
Child terms with annotated genes: left lung (367); right lung (359); alveolar system (180); lobar bronchus (171); bronchiole (247); lung epithelium (694); lung mesenchyme (456); lung vascular element (201); lung connective tissue (14); lung parenchyma (38); lung rudiment (32); lung lobe (11)
Aspect: anatomical structure
Further genes annotated only to more specific terms: 311

Genes expressed here, continued:
- Hpd: (TS22, RNA in situ) PMID:14681479
- Hpgd: (TS28, northern) PMID:31772225
- Hpgds: (TS22, RNA in situ) PMID:14681479
- Hpn: (TS28, northern) PMID:9395459; (TS28, RT-PCR) PMID:12744720; 1 more
- Hprt1: (TS22, RNA in situ) PMID:14681479
- Hr: (TS26, RNA in situ) PMID:10536052; (TS24, RNA in situ) PMID:10536052
- Hras: (TS28, western) PMID:16980617; (TS27, RT-PCR) PMID:28117393; 5 more
- Hrc: (TS28, RT-PCR) PMID:15777620
- Hrg: (TS26, RT-PCR) PMID:36920550
- Hs3st3a1: (TS20, RNA in situ) PMID:32017326
- Hs3st6: (TS22, RNA in situ) PMID:30728831
- Hs6st1: (TS22, RNA in situ) PMID:14681479
- Hsd11b1: (TS26, RT-PCR) PMID:24580729; (TS28, RT-PCR) PMID:24580729; 2 more
- Hsd11b2: (TS27, RT-PCR) PMID:24580729; (TS26, RT-PCR) PMID:24580729; 2 more
- Hsd17b10: (TS22, RNA in situ) PMID:14681479
- Hsd17b12: (TS22, RNA in situ) PMID:14681479
- Hsd17b2: (TS26, RT-PCR) PMID:16337335; (TS25, RT-PCR) PMID:16337335; 2 more
- Hsd17b4: (TS22, RNA in situ) PMID:14681479
- Hsd3b1: (TS28, RT-PCR) PMID:24580729; (TS22, RNA in situ) PMID:14681479; 3 more
- Hsd3b6: (TS22, RNA in situ) PMID:14681479
- Hsd3b7: (TS23, RNA in situ) PMID:21267068
- Hsf1: (TS28, RT-PCR) PMID:21690297; (TS19, immunohistochemistry) PMID:11032181; 1 more
- Hsf2: (TS28, knock-in reporter) PMID:24194600; (TS28, RT-PCR) PMID:21690297; 1 more
- Hsf2bp: (TS28, RT-PCR) PMID:12466854
- Hsf4: (TS28, RT-PCR) PMID:15537664
- Hsp90aa1: (TS21, immunohistochemistry) PMID:12136260; (TS22, western) PMID:8726224; 5 more
- Hsp90b1: (TS28, immunohistochemistry) PMID:20520781; (TS28, northern) PMID:11071917; 1 more
- Hspa13: (TS22, RNA in situ) PMID:12466854; (TS28, RT-PCR) PMID:12466854
- Hspa1b: (TS21, western) PMID:8726224; (TS25, western) PMID:8726224; 3 more
- Hspa1l (heat shock protein 1-like): (TS28, RT-PCR)
- Hspa4l (heat shock protein 4 like): (TS21, RT-PCR) PMID:17431699; (TS28, RT-PCR)
- Hspa5: (TS28, RT-PCR); (TS28, immunohistochemistry) PMID:20520781
- Hspa8: (TS19, western) PMID:9431456; (TS22, western) PMID:9431456
- Hspb1: (TS28, RT-PCR); (TS28, knock-in reporter) PMID:24194600
- Hspb2: (TS28, knock-in reporter) PMID:24194600
- Hspb6: (TS24, RNA in situ) PMID:15226823
- Hspb8: (TS22, RNA in situ) PMID:14681479; (TS28, northern) PMID:11133685
- Hspg2: (TS28, RT-PCR); (TS21, immunohistochemistry) PMID:15186747; 1 more
- Hsph1: (TS22, western) PMID:9431456; (TS19, western) PMID:9431456
- Htr1a: (TS28, RT-PCR)
- Htr1d: (TS28, RT-PCR)
- Htr2a: (TS28, RT-PCR)
- Htr2b: (TS28, RT-PCR)
- Htr2c: (TS28, RT-PCR)
- Htr3a: (TS28, RT-PCR)
- Htr3b: (TS23, RNA in situ) PMID:21267068
- Htr5a: (TS28, RT-PCR)
- Htr7: (TS28, RT-PCR)
- Htra1 (HtrA serine peptidase 1): (TS26, RT-PCR) PMID:37406975; (TS23, RNA in situ) PMID:21267068
- Htra4 (HtrA serine peptidase 4): (TS28, RT-PCR) PMID:26353049
- Htt: (TS22, northern) PMID:8528205; (TS26, northern) PMID:8528205
- Hunk: (TS22, RNA in situ) PMID:12466854; (TS28, RT-PCR) PMID:12466854
- Hus1: (TS28, northern) PMID:10395797
- Hyal2: (TS22, RNA in situ) PMID:14681479; (TS28, RT-PCR) PMID:18772348
- Hyal3: (TS28, knock-in reporter) PMID:24194600
- Iars1: (TS22, RNA in situ) PMID:14681479
- Iars2: (TS22, RNA in situ) PMID:14681479
- Ica1: (TS28, northern) PMID:8603775
- Icam1: (TS28, RT-PCR) PMID:24562769
- Ice2: (TS28, northern) PMID:11297529
- Icmt: (TS22, RNA in situ) PMID:14681479
- Icosl (icos ligand): (TS28, RT-PCR) PMID:12466854; (TS28, northern) PMID:11390480; 1 more
- Id1: (TS21, RNA in situ) PMID:1361374; (TS28, northern) PMID:1426618; 9 more
- Id2: (TS28, RT-PCR) PMID:17823941; (TS22, RNA in situ) PMID:30728831; 6 more
- Id3: (TS26, RT-PCR) PMID:32001436; (TS26, RT-PCR) PMID:17823941; 6 more
- Id4: (TS28, northern) PMID:9838043
- Ide: (TS22, RNA in situ) PMID:14681479
- Idh1 (isocitrate dehydrogenase 1 (NADP+), soluble): (TS22, RNA in situ) PMID:14681479; (TS22, RNA in situ) PMID:17626619; 1 more
- Idh2: (TS28, RT-PCR); (TS28, knock-in reporter) PMID:24194600; 2 more
- Idh3a: (TS22, RNA in situ) PMID:17626619; (TS22, RNA in situ) PMID:14681479
- Idh3b: (TS22, RNA in situ) PMID:17626619; (TS22, RNA in situ) PMID:14681479
- Idh3g: (TS22, RNA in situ) PMID:17626619; (TS22, RNA in situ) PMID:14681479
- Idi1: (TS22, RNA in situ) PMID:14681479
- Ier5l: (TS23, RNA in situ) PMID:21267068
- Ifit1: (TS24, RNA in situ) PMID:31083674; (TS26, RNA in situ) PMID:31083674; 1 more
- Ifit2: (TS22, RNA in situ) PMID:14681479
- Ifitm1: (TS28, RT-PCR) PMID:18505827; (TS28, knock-in reporter) PMID:24194600
- Ifitm2: (TS28, RT-PCR) PMID:18505827
- Ifitm3: (TS28, RT-PCR) PMID:18505827
- Ifitm5 (interferon induced transmembrane protein 5): (TS28, RT-PCR) PMID:18505827
- Ifitm6: (TS28, RT-PCR) PMID:18505827
- Ifnar1: (TS26, northern) PMID:12584606; (TS22, RNA in situ) PMID:12466854; 4 more
- Ifnar2: (TS26, northern) PMID:11154225; (TS22, northern) PMID:11154225; 4 more
- Ifng: (TS28, knock-in reporter) PMID:24194600
- Ifngr1: (TS22, RNA in situ) PMID:8182339
- Ifngr2: (TS22, RNA in situ) PMID:12466854; (TS22, RNA in situ) PMID:14681479; 1 more
- Ifrd1: (TS20, RNA in situ) PMID:9722946; (TS22, RNA in situ) PMID:30728831; 1 more
- Ifrd2: (TS20, RNA in situ) PMID:9722946; (TS25, RNA in situ) PMID:9722946
- Ift122: (TS25, RT-PCR) PMID:32317081; (TS22, RT-PCR) PMID:32317081
- Ift140: (TS22, RT-PCR) PMID:32317081; (TS23, knock-in reporter) PMID:23418020; 2 more
- Ift172: (TS22, RT-PCR) PMID:32317081; (TS25, RT-PCR) PMID:32317081
- Ift22: (TS28, knock-in reporter) PMID:24194600
- Ift38: (TS28, RT-PCR) PMID:23351563; (TS28, knock-in reporter) PMID:23742838
- Ift46: (TS28, northern) PMID:17720815
- Ift74: (TS28, knock-in reporter) PMID:24194600
- Ift88: (TS25, RT-PCR) PMID:32317081; (TS26, immunohistochemistry) PMID:25446516; 2 more
- Igdcc3: (TS28, RT-PCR) PMID:9922388
- Igf1: (TS22, RNA in situ) PMID:14681479; (TS25, RT-PCR) PMID:17653731; 13 more
- Igf1r: (TS26, RT-PCR) PMID:17653731; (TS26, RT-PCR) PMID:16691571; 9 more
- Igf2: (TS26, RT-PCR) PMID:17653731; (TS26, RT-PCR) PMID:17959172; 16 more
- Igf2bp1: (TS22, knock-in reporter) PMID:15121863; (TS20, knock-in reporter) PMID:15121863
- Igf2bp2: (TS28, western) PMID:21576258
- Igf2r: (TS24, RT-PCR) PMID:17653731; (TS28, RT-PCR); 10 more
- Igfbp2: (TS26, RNA in situ) PMID:7545402; (TS28, northern) PMID:7529732
- Igfbp3: (TS28, northern) PMID:7529732
- Igfbp4: (TS28, northern) PMID:7529732; (TS20, RNA in situ) PMID:7545402
- Igfbp5: (TS28, northern) PMID:7529732
- Igfbp6: (TS28, northern) PMID:7529732
- Igfbp7: (TS28, RT-PCR)
- Igh-8: (TS28, RT-PCR)
- Igh-V7183: (TS28, RT-PCR)
- Ighmbp2: (TS23, western) PMID:15269181
- Igk-J (immunoglobulin kappa chain, joining region): (TS28, northern) PMID:9032278
- Igkc: (TS28, northern) PMID:9032278; (TS28, RT-PCR)
- Igsf21: (TS28, western) PMID:28864826
- Igsf3: (TS26, RT-PCR) PMID:27775065
- Igsf5: (TS28, RT-PCR) PMID:12466854; (TS22, RNA in situ) PMID:14681479; 1 more
- Ihh: (TS25, western) PMID:9053312; (TS23, RNA in situ) PMID:21267068
- Iho1: (TS23, RNA in situ) PMID:21267068
- Iigp1: (TS22, RNA in situ) PMID:14681479; (TS23, RNA in situ) PMID:21267068
- Iigp1b: (TS23, RNA in situ) PMID:21267068
- Ikzf3 (IKAROS family zinc finger 3): (TS28, RT-PCR) PMID:29536159; (TS28, knock-in reporter) PMID:24194600
- Ikzf5: (TS28, knock-in reporter) PMID:24194600
- Il10rb: (TS28, northern) PMID:12584606; (TS27, northern) PMID:12584606; 5 more
- Il11ra1: (TS28, RT-PCR) PMID:8973540; (TS28, northern) PMID:8662802
- Il11ra2 (interleukin 11 receptor subunit alpha 2): (TS28, northern) PMID:8662802; (TS28, RT-PCR) PMID:8973540
- Il12a: (TS28, knock-in reporter) PMID:24194600
- Il13ra2 (interleukin 13 receptor, alpha 2): (TS28, RT-PCR) PMID:9725226; (TS28, northern) PMID:9725226
- Il17b: (TS25, immunohistochemistry) PMID:15596145
- Il17rd: (TS23, RNA in situ) PMID:21267068; (TS20, RNA in situ) PMID:11960706
- Il1a: (TS28, knock-in reporter) PMID:24194600
- Il1rapl1: (TS23, RNA in situ) PMID:21267068
- Il1rl1: (TS28, RNase protection) PMID:8131748
- Il21r: (TS23, RNA in situ) PMID:21267068
- Il2rg: (TS28, RT-PCR)
- Il33: (TS21, immunohistochemistry) PMID:24076135; (TS25, immunohistochemistry) PMID:24076135; 4 more
- Il34: (TS28, RT-PCR) PMID:20504948
- Il6ra: (TS28, knock-in reporter) PMID:24194600
- Il6st: (TS28, knock-in reporter) PMID:24194600
- Ilf2: (TS21, RNA in situ) PMID:11804788
- Ilf3: (TS21, RNA in situ) PMID:11804788
- Ilk: (TS28, RT-PCR); (TS28, knock-in reporter) PMID:24194600
- Impa1: (TS28, western) PMID:23205734; (TS22, RNA in situ) PMID:14681479
- Impa2: (TS28, western) PMID:23205734; (TS22, RNA in situ) PMID:14681479
- Impact: (TS26, RT-PCR) PMID:32324833; (TS28, northern) PMID:9256468
- Impdh2: (TS22, RNA in situ) PMID:14681479
- Inava: (TS23, RNA in situ) PMID:21267068
- Inf2: (TS28, RT-PCR) PMID:26272686; (TS28, knock-in reporter) PMID:24194600
- Ing1: (TS28, northern) PMID:10542254
- Ing2: (TS28, knock-in reporter) PMID:24194600
- Inhba: (TS20, RNA in situ) PMID:7821227; (TS21, RNA in situ) PMID:7821227
- Inhbb: (TS23, northern) PMID:7619733; (TS25, northern) PMID:7619733; 3 more
- Inmt: (TS22, RNA in situ) PMID:14681479
- Ino80: (TS28, northern) PMID:26975355
- Inpp4b: (TS22, RNA in situ) PMID:14681479
- Inpp5b: (TS28, northern) PMID:9593760
- Inpp5d: (TS22, RNA in situ) PMID:14681479
- Inpp5e: (TS28, knock-in reporter) PMID:24194600; (TS22, RNA in situ) PMID:14681479
- Inpp5f (inositol polyphosphate-5-phosphatase F): (TS28, northern) PMID:15964807
- Inpp5j: (TS22, RNA in situ) PMID:14681479
- Inppl1 (inositol polyphosphate phosphatase-like 1): (TS23, RT-PCR) PMID:10610720; (TS28, RT-PCR) PMID:10610720
- Ins2: (TS28, RT-PCR)
- Insl5: (TS28, RT-PCR) PMID:27069866
- Insm2: (TS28, northern) PMID:21343251
- Ints10: (TS28, knock-in reporter) PMID:24194600
- Ints12 (integrator complex subunit 12): (TS28, knock-in reporter) PMID:24194600
- Ints15: (TS23, RNA in situ) PMID:21267068
- Intu: (TS28, western) PMID:20067783
- Invs: (TS23, RNA in situ) PMID:21267068; (TS28, northern) PMID:9771707; 1 more
- Ip6k1: (TS22, RNA in situ) PMID:14681479
- Ip6k2: (TS22, RNA in situ) PMID:14681479
- Ipo8: (TS28, knock-in reporter) PMID:24194600
- Ipp: (TS28, knock-in reporter) PMID:24194600
- Ippk: (TS22, RNA in situ) PMID:14681479
- Iqgap1 (IQ motif containing GTPase activating protein 1): (TS23, RNA in situ) PMID:21267068; (TS28, northern) PMID:15457341; 1 more
- Iqgap2: (TS18, RNA in situ) PMID:15457341; (TS28, northern) PMID:15457341
- Iqub: (TS28, knock-in reporter) PMID:24194600
- Irak1: (TS28, northern) PMID:8663605
- Irak1bp1: (TS28, northern) PMID:11096118
- Irak2: (TS28, knock-in reporter) PMID:24194600
- Ireb2: (TS28, RT-PCR) PMID:23135277
- Irf2bp2: (TS25, immunohistochemistry) PMID:20702774
- Irf6: (TS28, RT-PCR) PMID:21574244
- Irf8: (TS28, knock-in reporter) PMID:24194600
- Irf9: (TS28, RT-PCR)
- Irgm1: (TS28, RT-PCR)
- Irs1: (TS28, RT-PCR)
- Irs3: (TS28, northern) PMID:9348224
- Irs4: (TS28, RT-PCR) PMID:19164599; (TS22, RT-PCR) PMID:19164599
- Irx1: (TS28, knock-in reporter) PMID:24194600; (TS28, knock-in reporter) PMID:28746823; 5 more
- Irx2: (TS22, RNA in situ) PMID:14681479; (TS19, RNA in situ) PMID:10926765; 2 more
- Irx3: (TS27, RT-PCR) PMID:36773339; (TS22, RNA in situ) PMID:14681479; 5 more
- Irx5: (TS24, immunohistochemistry) PMID:16239150; (TS21, RNA in situ) PMID:16299054; 1 more
- Isca1 (iron-sulfur cluster assembly 1): (TS28, knock-in reporter) PMID:24194600
- Isl1: (TS28, RT-PCR) PMID:18023262; (TS24, RT-PCR) PMID:18023262; 6 more
- Islr2: (TS22, RNA in situ) PMID:14681479
- Ism1: (TS28, RT-PCR) PMID:24675886; (TS27, RT-PCR) PMID:24675886
- Itch: (TS28, knock-in reporter) PMID:24194600
- Itga1: (TS23, RT-PCR) PMID:10706142
- Itga10: (TS28, RT-PCR) PMID:11731273
- Itga2: (TS28, RT-PCR); (TS23, RT-PCR) PMID:10706142
- Itga3: (TS23, RT-PCR) PMID:10706142; (TS23, RNA in situ) PMID:21267068; 2 more
- Itga4: (TS28, RT-PCR); (TS22, RNA in situ) PMID:14681479; 2 more
- Itga5: (TS22, northern) PMID:8821033; (TS28, RT-PCR); 1 more
- Itga6: (TS23, RNA in situ) PMID:21267068; (TS28, RT-PCR)
- Itga7: (TS28, RT-PCR)
- Itga8: (TS27, western) PMID:9054500; (TS22, RNA in situ) PMID:30728831; 2 more
- Itga9: (TS23, RNA in situ) PMID:21267068; (TS20, immunohistochemistry) PMID:8601035
- Itgb1: (TS23, RNA in situ) PMID:21267068; (TS28, RT-PCR); 2 more
- Itgb2: (TS28, RT-PCR) PMID:12466854; (TS28, RT-PCR)
- Itgb3: (TS24, northern) PMID:8821033; (TS22, northern) PMID:8821033
- Itgb4: (TS28, RT-PCR)
- Itgb5: (TS28, northern) PMID:11936189; (TS28, RT-PCR); 2 more
- Itgb6: (TS23, RNA in situ) PMID:21267068
- Itih4: (TS28, northern) PMID:9602042; (TS28, RT-PCR) PMID:15939374
- Itln1 (intelectin 1 (galactofuranose binding)): (TS28, RT-PCR) PMID:15222482; (TS28, immunohistochemistry) PMID:15222482
- Itpa: (TS22, RNA in situ) PMID:14681479
- Itpr3: (TS22, RNA in situ) PMID:30728831
- Itsn1: (TS22, RNA in situ) PMID:14681479
- Ivd: (TS22, RNA in situ) PMID:14681479; (TS28, knock-in reporter) PMID:24194600
- Ivns1abp: (TS23, RNA in situ) PMID:21267068
- Iws1: (TS28, RT-PCR) PMID:30208029; (TS28, immunohistochemistry) PMID:30208029; 1 more
- Izumo1r (IZUMO1 receptor, JUNO): (TS28, northern) PMID:11111049; (TS28, RT-PCR) PMID:11111049
- Jade3 (jade family PHD finger 3): (TS22, RNA in situ) PMID:14681479
- Jag1: (TS26, RNA in situ) PMID:10556292; (TS28, RT-PCR) PMID:10556292; 2 more
- Jag2: (TS28, northern) PMID:9315665; (TS28, knock-in reporter) PMID:24194600
- Jak1: (TS28, RT-PCR)
- Jak2: (TS28, RT-PCR)
- Jak3: (TS28, RT-PCR)
- Jam2: (TS28, RT-PCR) PMID:16914739; (TS28, RT-PCR) PMID:12466854; 2 more
- Jam3: (TS28, knock-in reporter) PMID:24194600; (TS28, RT-PCR) PMID:16914739
- Jarid2: (TS22, RNA in situ) PMID:14681479
- Jazf1: (TS28, knock-in reporter) PMID:24194600
- Jdp2: (TS28, northern) PMID:11231009
- Jmjd6 (jumonji domain containing 6): (TS28, RT-PCR) PMID:18564434; (TS24, RNA in situ) PMID:14645847
- Jmjd7: (TS22, RNA in situ) PMID:14681479
- Jmjd8: (TS28, knock-in reporter) PMID:24194600
- Jph1: (TS28, northern) PMID:10949023
- Jph2 (junctophilin 2): (TS28, northern) PMID:10949023
- Jtb: (TS20, RNA in situ) PMID:41155247
- Jun: (TS28, RT-PCR); (TS22, RNA in situ) PMID:14681479
- Junb: (TS28, knock-in reporter) PMID:24194600
- Jund (jun D proto-oncogene, AP-1 transcription factor subunit): (TS28, RT-PCR); (TS22, RNA in situ) PMID:14681479
- Jup: (TS22, western) PMID:31440507; (TS28, knock-in reporter) PMID:24194600; 1 more
- Kank4 (KN motif and ankyrin repeat domains 4): (TS23, RNA in situ) PMID:28705898; (TS20, RNA in situ) PMID:28705898
- Kap: (TS28, RT-PCR)
- Kars1: (TS22, RNA in situ) PMID:14681479
- Kat2a: (TS23, RNA in situ) PMID:21267068; (TS28, northern) PMID:9742083
- Kat2b (K(lysine) acetyltransferase 2B): (TS28, northern) PMID:9742083
- Kat5: (TS28, northern) PMID:12036595; (TS28, northern) PMID:17517537; 1 more
- Kat8: (TS28, northern) PMID:17517537
- Katnal1: (TS28, RT-PCR) PMID:22654668
- Katnb1: (TS28, knock-in reporter) PMID:24194600
- Kbtbd11: (TS26, RT-PCR) PMID:27914912
- Kcmf1: (TS28, RT-PCR) PMID:18603407
- Kcna1 (potassium voltage-gated channel, shaker-related subfamily, member 1): (TS28, knock-in reporter) PMID:24194600
- Kcnab2: (TS28, RT-PCR)
- Kcnb1: (TS28, knock-in reporter) PMID:24194600
- Kcnb2: (TS28, RT-PCR) PMID:18603407; (TS20, RNA in situ) PMID:20015959
- Kcnc1: (TS28, RT-PCR) PMID:18603407
- Kcne2: (TS28, RT-PCR) PMID:12466854; (TS22, RNA in situ) PMID:14681479
- Kcnf1 (potassium voltage-gated channel, subfamily F, member 1): (TS28, RT-PCR) PMID:31202927
- Kcng3: (TS23, RNA in situ) PMID:21267068
- Kcnh1: (TS28, RT-PCR)
- Kcnip1: (TS28, RT-PCR) PMID:16112838
- Kcnip2: (TS28, RT-PCR) PMID:16112838
- Kcnip3: (TS28, RT-PCR) PMID:16112838
- Kcnj11: (TS28, knock-in reporter) PMID:24194600
- Kcnj13: (TS27, RT-PCR) PMID:26402555
- Kcnj15: (TS28, RT-PCR) PMID:12466854; (TS22, RNA in situ) PMID:14681479
- Kcnj2: (TS28, RT-PCR); (TS21, RNA in situ) PMID:37968388
- Kcnj3: (TS28, RT-PCR); (TS28, knock-in reporter) PMID:24194600
- Kcnj5: (TS28, northern) PMID:9073506; (TS28, RT-PCR)
- Kcnk1: (TS23, RNA in situ) PMID:21267068; (TS28, northern) PMID:9559671; 1 more
- Kcnk7: (TS28, RT-PCR) PMID:10206991
- Kcnma1 (potassium large conductance calcium-activated channel, subfamily M, alpha member 1): (TS28, RT-PCR) PMID:16081418
- Kcnq1: (TS21, northern) PMID:9467008; (TS28, RT-PCR) PMID:9584186; 9 more
- Kcnq4: (TS28, RT-PCR) PMID:16207888
- Kctd11: (TS28, northern) PMID:12186855
- Kctd15: (TS28, knock-in reporter) PMID:24194600
- Kdm1a: (TS28, northern) PMID:17392792
- Kdm1b: (TS22, RNA in situ) PMID:14681479
- Kdm3a: (TS17, western) PMID:40468068
- Kdm5b: (TS28, RT-PCR) PMID:17302988
- Kdm5c: (TS27, RT-PCR) PMID:12023983
- Kdm5d (lysine demethylase 5D): (TS27, RT-PCR) PMID:12023983
- Kdm6a: (TS21, RT-PCR) PMID:9499428; (TS27, RT-PCR) PMID:12023983
- Kdr: (TS24, western) PMID:41015105; (TS28, northern) PMID:8034026; 35 more
- KF876689: (TS20, RT-PCR) PMID:24939938
- Khdc1a: (TS28, RT-PCR) PMID:20668163; (TS28, western) PMID:20668163
- Khdc3: (TS28, northern) PMID:12787504
- Khdrbs3: (TS20, RNA in situ) PMID:28705898; (TS23, RNA in situ) PMID:28705898
- Kidins220: (TS28, RT-PCR) PMID:26083449
- Kif11: (TS22, RNA in situ) PMID:14681479
- Kif15: (TS22, RNA in situ) PMID:14681479
- Kif1b: (TS28, knock-in reporter) PMID:24194600
- Kif21a: (TS28, knock-in reporter) PMID:24194600
- Kif23: (TS23, RNA in situ) PMID:21267068
- Kif27: (TS28, northern) PMID:16459297
- Kif2c: (TS28, knock-in reporter) PMID:24194600; (TS23, RNA in situ) PMID:21267068
- Kif3a: (TS28, northern) PMID:7559760
- Kif3b: (TS28, western) PMID:7559760; (TS28, northern) PMID:7559760
- Kif3c: (TS28, knock-in reporter) PMID:24194600
- Kif4: (TS22, RNA in situ) PMID:14681479
- Kif5b: (TS22, RNA in situ) PMID:14681479
- Kifc1: (TS22, RNA in situ) PMID:14681479
- Kifc5b: (TS22, RNA in situ) PMID:14681479
- Kirrel1: (TS23, RNA in situ) PMID:21267068
- Kit (Kit proto-oncogene receptor tyrosine kinase): (TS22, immunohistochemistry) PMID:26438843; (TS25, RNA in situ) PMID:1699718; 3 more
- Kitl: (TS22, RNA in situ) PMID:14681479
- Klb (klotho beta): (TS28, northern) PMID:11044614
- Klf10: (TS28, RT-PCR) PMID:20201061; (TS20, RT-PCR) PMID:20201061; 2 more
- Klf11: (TS24, RT-PCR) PMID:20201061; (TS28, RT-PCR) PMID:20201061; 2 more
- Klf12 (Kruppel-like transcription factor 12): (TS22, RT-PCR) PMID:22955271
- Klf14: (TS28, knock-in reporter) PMID:24194600
- Klf16: (TS24, RNA in situ) PMID:11744383; (TS22, RNA in situ) PMID:11744383
- Klf2: (TS24, RT-PCR) PMID:26517044; (TS24, RT-PCR) PMID:10409672; 12 more
- Klf3: (TS28, RT-PCR)
- Klf4: (TS28, RNase protection) PMID:10330488
- Klf5 (Kruppel-like transcription factor 5): (TS28, northern) PMID:9973612
- Klf7: (TS28, knock-in reporter) PMID:24194600
- Klf9: (TS28, knock-in reporter) PMID:24194600
- Klhdc2: (TS28, knock-in reporter) PMID:24194600
- Klhdc7a (kelch domain containing 7A): (TS28, knock-in reporter) PMID:24194600
- Klhl3 (kelch-like 3): (TS28, knock-in reporter) PMID:24194600
- Klk10: (TS23, RNA in situ) PMID:21267068
- Klk14: (TS28, knock-in reporter) PMID:24194600
- Klk8: (TS24, northern) PMID:9487112; (TS24, RNA in situ) PMID:9487112; 3 more
- Kmt2b: (TS22, RNA in situ) PMID:14681479
- Kmt2c: (TS28, RT-PCR) PMID:16459028
- Kmt5b: (TS28, northern) PMID:18676810; (TS22, RNA in situ) PMID:36897941; 2 more
- Kmt5c: (TS28, northern) PMID:18676810
- Kncn: (TS27, RT-PCR) PMID:15855039
- Kndc1: (TS28, RT-PCR) PMID:17984326
- Kntc1: (TS28, knock-in reporter) PMID:24194600
- Kpna1: (TS28, RT-PCR); (TS28, RT-PCR) PMID:12034493; 2 more
- Kpna2: (TS28, RT-PCR); (TS22, RNA in situ) PMID:14681479
- Kpna3: (TS28, western) PMID:21479251
- Kpna4: (TS22, RNA in situ) PMID:14681479
- Kpna6 (karyopherin subunit alpha 6): (TS28, western) PMID:21479251
- Kras: (TS19, RT-PCR) PMID:28117393; (TS21, RT-PCR) PMID:28117393; 12 more
- Kremen1: (TS28, northern) PMID:11267660; (TS23, RNA in situ) PMID:21267068; 2 more
- Kremen2: (TS28, RT-PCR) PMID:12421700
- Krit1: (TS28, knock-in reporter) PMID:24194600; (TS22, RNA in situ) PMID:16455310
- Krr1: (TS23, RNA in situ) PMID:21267068
- Krt14: (TS26, immunohistochemistry) PMID:40177910
- Krt18: (TS23, RNA in situ) PMID:21267068; (TS26, RNase protection) PMID:12176733
- Krt23: (TS23, RNA in situ) PMID:21267068
- Krt32: (TS23, RNA in situ) PMID:21267068
- Krt4: (TS26, RT-PCR) PMID:17330803
- Krt42: (TS28, northern) PMID:12787504
- Krt5: (TS28, RT-PCR) PMID:28546511
- Krt7 (keratin 7): (TS23, RNA in situ) PMID:21267068
- Krt71 (keratin 71): (TS23, RNA in situ) PMID:21267068
- Krt8: (TS23, western) PMID:23466739; (TS23, RNA in situ) PMID:21267068
- Krt9: (TS28, knock-in reporter) PMID:24194600
- Krtap11-1: (TS22, RNA in situ) PMID:12466854
- Krtap17-1: (TS28, knock-in reporter) PMID:24194600
- Ksr1: (TS28, RT-PCR) PMID:12133899; (TS28, western) PMID:12133899
- Ktn1: (TS28, northern) PMID:8912005
- Kyat1: (TS22, RNA in situ) PMID:14681479
- L1cam (L1 cell adhesion molecule): (TS23, RNA in situ) PMID:21267068; (TS22, RNA in situ) PMID:14681479
- L3mbtl1: (TS22, RNA in situ) PMID:14681479
- L3mbtl2: (TS28, northern) PMID:14597177; (TS28, northern) PMID:22770845
- Lactb2: (TS23, RNA in situ) PMID:21267068
- Lalba: (TS22, RNA in situ) PMID:14681479
- Lama1: (TS21, RT-PCR) PMID:9728058; (TS23, immunohistochemistry) PMID:1292752; 9 more
- Lama2: (TS24, immunohistochemistry) PMID:9728058; (TS27, RNase protection) PMID:7795883; 6 more
- Lama3: (TS23, RNA in situ) PMID:34927678; (TS23, RNA in situ) PMID:21267068; 8 more
- Lama4: (TS28, knock-in reporter) PMID:24194600
- Lama5: (TS28, knock-in reporter) PMID:24194600; (TS23, RNA in situ) PMID:21267068
- Lamb1: (TS20, northern) PMID:7516699; (TS27, northern) PMID:7925005; 7 more
- Lamb2: (TS27, northern) PMID:7925005; (TS21, northern) PMID:7925005
- Lamb3: (TS28, immunohistochemistry) PMID:8081888; (TS28, RT-PCR); 6 more
- Lamc1: (TS22, RNA in situ) PMID:7882992; (TS22, RNA in situ) PMID:14681479; 4 more
- Lamc2: (TS27, northern) PMID:7882992; (TS22, RNA in situ) PMID:30728831; 9 more
- Lamp1: (TS26, immunohistochemistry) PMID:29083321
- Lamp2: (TS28, immunohistochemistry) PMID:19710174; (TS28, western) PMID:16157679
- Lamp3: (TS26, RT-PCR) PMID:17438133; (TS26, RT-PCR) PMID:32001436
- Lamtor1: (TS28, knock-in reporter) PMID:24194600; (TS28, northern) PMID:19177150
- Lancl1: (TS22, RNA in situ) PMID:14681479
- Lancl2: (TS23, RNA in situ) PMID:21267068
- Lap3: (TS22, RNA in situ) PMID:14681479
- Laptm4a: (TS28, RT-PCR)
- Laptm5: (TS28, RT-PCR)
- Larp7: (TS28, RT-PCR) PMID:8842733
- Lars1: (TS22, RNA in situ) PMID:14681479
- Lasp1: (TS28, northern) PMID:9511759
- Lat2: (TS28, RT-PCR) PMID:11003705
- Lats1: (TS27, western) PMID:25912685; (TS26, western) PMID:25912685; 1 more
- Lats2: (TS28, knock-in reporter); (TS24, western) PMID:25912685; 3 more
- Lbh: (TS28, northern) PMID:11336496
- Lbr (lamin B receptor): (TS28, northern) PMID:18621876
- Lcat: (TS22, RNA in situ) PMID:14681479; (TS28, RT-PCR) PMID:15939374
- Lclat1: (TS15, RNA in situ) PMID:20503378; (TS17, RNA in situ) PMID:20503378; 2 more
- Lcn2: (TS28, knock-in reporter) PMID:24194600; (TS26, RT-PCR) PMID:37406975; 2 more
- Ldb1: (TS23, RNA in situ) PMID:21267068
- Ldb3: (TS22, RNA in situ) PMID:14681479; (TS28, northern) PMID:10391924
- Ldha: (TS22, RNA in situ) PMID:14681479
- Ldhb (lactate dehydrogenase B): (TS22, RNA in situ) PMID:14681479
- Ldhc: (TS22, RNA in situ) PMID:14681479
- Ldlr (low density lipoprotein receptor): (TS28, RT-PCR) PMID:15265030; (TS28, northern) PMID:8013374
- Lect2: (TS23, RNA in situ) PMID:21267068
- Lef1 (lymphoid enhancer binding factor 1): (TS28, knock-in reporter) PMID:24194600; (TS20, RT-PCR) PMID:28827394; 6 more
- Lefty1: (TS26, RT-PCR) PMID:18324732; (TS25, RT-PCR) PMID:18324732
- Leng8 (leukocyte receptor cluster (LRC) member 8): (TS24, RNA in situ) PMID:15226823
- Leng9: (TS23, RNA in situ) PMID:21267068
- Lep: (TS28, RT-PCR)
- Lepr: (TS28, northern) PMID:8616721; (TS28, RT-PCR)
- Leprotl1 (leptin receptor overlapping transcript-like 1): (TS28, knock-in reporter) PMID:24194600
- Lgals3: (TS28, knock-in reporter) PMID:24194600; (TS22, RNA in situ) PMID:7655085
- Lgals3bp: (TS28, RT-PCR)
- Lgals9 (lectin, galactose binding, soluble 9): (TS28, RT-PCR) PMID:9038233; (TS25, northern) PMID:9153289; 5 more
- Lgi3: (TS24, RNA in situ) PMID:15226823; (TS22, RNA in situ) PMID:30728831; 1 more
- Lgr4: (TS22, RT-PCR) PMID:29769720
- Lgr5: (TS22, RT-PCR) PMID:29769720; (TS28, RT-PCR) PMID:28546511
- Lgr6: (TS22, RT-PCR) PMID:29769720; (TS22, RNA in situ) PMID:29769720
- Lhfpl1: (TS28, RT-PCR) PMID:26964900
- Lhfpl2: (TS28, RT-PCR) PMID:26964900
- Lhfpl4: (TS28, RT-PCR) PMID:26964900
- Lhfpl5: (TS28, RT-PCR) PMID:26964900
- Lhfpl6: (TS28, RT-PCR) PMID:26964900
- Lhx4: (TS22, RNA in situ) PMID:14681479
- Lhx6: (TS22, RNA in situ) PMID:14681479
- Lhx9: (TS22, RNA in situ) PMID:14681479; (TS22, RNA in situ) PMID:17953485
- Liat1 (ligand of ATE1): (TS28, knock-in reporter) PMID:24194600
- Lif: (TS26, RNase protection) PMID:7689430; (TS27, RNase protection) PMID:7689430; 4 more
- Lifr: (TS28, northern) PMID:8621407; (TS28, northern) PMID:7901054; 2 more
- Lig1 (ligase I, DNA, ATP-dependent): (TS22, RNA in situ) PMID:14681479
- Lig3: (TS28, RT-PCR) PMID:12383505
- Lima1: (TS28, western) PMID:11179679; (TS28, RT-PCR) PMID:11179679; 1 more
- Limch1: (TS28, knock-in reporter) PMID:24194600
- Lime1: (TS22, RNA in situ) PMID:30728831
- Limk1 (LIM domain kinase 1): (TS28, northern) PMID:8541208; (TS21, immunohistochemistry) PMID:21167960; 1 more
- Limk2: (TS28, northern) PMID:9425257; (TS28, western) PMID:16399995; 1 more
- Lims1: (TS24, RNA in situ) PMID:12651156; (TS28, northern) PMID:12651156; 1 more
- Lims2: (TS28, northern) PMID:12651156
- Lin7a: (TS23, RNA in situ) PMID:21267068; (TS22, RNA in situ) PMID:30728831
- Lipa: (TS22, immunohistochemistry) PMID:8725147; (TS28, northern) PMID:8725147
- Lipg: (TS28, northern) PMID:10318835; (TS23, RNA in situ) PMID:21267068; 1 more
- Lipn: (TS28, knock-in reporter) PMID:24194600
- Litaf (LPS-induced TN factor): (TS24, RNA in situ) PMID:15226823; (TS28, northern) PMID:15025820
- Llgl1: (TS22, RNA in situ) PMID:14681479
- Llgl2: (TS23, RNA in situ) PMID:21267068; (TS28, knock-in reporter) PMID:24194600
- Lmbr1: (TS28, RT-PCR); (TS28, northern) PMID:10945466
- Lmbr1l: (TS28, knock-in reporter); (TS28, RT-PCR)
- Lmcd1: (TS20, immunohistochemistry) PMID:16199866
- Lmnb1: (TS23, RNA in situ) PMID:21267068; (TS28, RT-PCR)
- Lmo1: (TS28, northern) PMID:2052354; (TS22, RNA in situ) PMID:14681479; 1 more
- Lmo2 (LIM domain only 2): (TS22, RNA in situ) PMID:14681479; (TS28, northern) PMID:2034676; 1 more
- Lmo4: (TS28, northern) PMID:9736723; (TS28, northern) PMID:9840944; 1 more
- Lmo7 (LIM domain only 7): (TS28, northern) PMID:11829485; (TS17, RNA in situ) PMID:19035355
- Lmod1: (TS28, RT-PCR) PMID:22157009
- Lmod2: (TS28, RT-PCR) PMID:22157009
- Lmod3: (TS28, RT-PCR) PMID:22157009
- Lmx1b: (TS22, RNA in situ) PMID:14681479
- Lnx1: (TS28, northern) PMID:9535908
- Lnx2: (TS28, RT-PCR) PMID:36674899; (TS28, northern) PMID:11922143
- Lox: (TS22, RNA in situ) PMID:14681479
- Loxl3: (TS22, immunohistochemistry) PMID:26307084
- Lpar1 (lysophosphatidic acid receptor 1): (TS28, northern) PMID:11313151; (TS28, northern) PMID:11443127; 4 more
- Lpar2: (TS28, northern) PMID:11313151; (TS28, northern) PMID:20458606
- Lpar3: (TS28, northern) PMID:20458606; (TS28, northern) PMID:11313151; 2 more
- Lpar5: (TS28, northern) PMID:16774927
- Lpar6: (TS28, knock-in reporter) PMID:24194600
- Lpcat1: (TS28, RT-PCR) PMID:26048993; (TS28, RT-PCR) PMID:16864775; 16 more
- Lpcat2b: (TS28, knock-in reporter) PMID:24194600
- Lpcat3: (TS26, RT-PCR) PMID:25898003; (TS26, western) PMID:25898003
- Lpcat4: (TS22, RNA in situ) PMID:14681479
- Lpgat1: (TS22, RNA in situ) PMID:14681479
- Lpin2: (TS24, RNA in situ) PMID:15226823
- Lpl: (TS24, RT-PCR) PMID:19106236; (TS26, RT-PCR) PMID:19106236; 7 more
- Lpp: (TS28, RT-PCR) PMID:19111675; (TS28, knock-in reporter) PMID:24194600; 1 more
- Lrat: (TS28, knock-in reporter) PMID:24194600
- Lrch1: (TS28, knock-in reporter) PMID:24194600
- Lrfn4: (TS17, RNA in situ) PMID:18848646
- Lrig1: (TS22, RNA in situ) PMID:14681479
- Lrp1: (TS28, northern) PMID:7514554; (TS28, northern) PMID:8013374; 2 more
- Lrp10: (TS28, northern) PMID:11123907
- Lrp4: (TS26, western) PMID:26847765; (TS26, RT-PCR) PMID:30352686
- Lrp5: (TS22, RNA in situ) PMID:14681479; (TS22, RNA in situ) PMID:17953485; 3 more
- Lrp6: (TS23, RNA in situ) PMID:21267068; (TS28, RT-PCR) PMID:15265030; 1 more
- Lrpap1: (TS23, RNA in situ) PMID:7514554; (TS28, northern) PMID:7514554
- Lrrc10b: (TS28, RT-PCR) PMID:15830381
- Lrrc14: (TS28, northern) PMID:19720120
- Lrrc23: (TS26, RT-PCR) PMID:27914912
- Lrrc3: (TS22, RNA in situ) PMID:14681479
- Lrrc32: (TS28, northern) PMID:8840187; (TS23, northern) PMID:8840187
- Lrrc49: (TS28, knock-in reporter) PMID:24194600
- Lrrc58: (TS26, western) PMID:41213800; (TS26, RT-PCR) PMID:41213800
- Lrrc8a: (TS28, knock-in reporter) PMID:24194600
- Lrrc8d: (TS23, RNA in situ) PMID:21267068
- Lrrfip1: (TS28, RT-PCR) PMID:26586428
- Lrrk1: (TS23, RNA in situ) PMID:23675505; (TS26, RT-PCR) PMID:18045479; 7 more
- Lrrk2: (TS25, RT-PCR) PMID:18045479; (TS23, RT-PCR) PMID:18045479; 8 more
- Lrrn3: (TS17, RNA in situ) PMID:18848646
- Lsamp (limbic system-associated membrane protein): (TS22, RNA in situ) PMID:14681479
- Lsm14b (LSM family member 14B): (TS28, RT-PCR) PMID:37889087
- Lsp1: (TS21, RNA in situ) PMID:7706408; (TS20, RNA in situ) PMID:7706408
- Lsr (lipolysis stimulated lipoprotein receptor): (TS28, RT-PCR) PMID:25753034; (TS28, RT-PCR) PMID:15265030
- Lss: (TS28, RT-PCR) PMID:12466854; (TS22, RNA in situ) PMID:12466854; 1 more
- Lta4h: (TS22, RNA in situ) PMID:14681479
- Ltb: (TS28, northern) PMID:7846035
